Phenotype: cell shape: abnormal
Species: Saccharomyces cerevisiae S288C
Database: Saccharomyces Genome Database phenotype annotations
Description: The shape of the cell.
Child terms with annotated genes: cell shape: abnormal (hydroxyurea) (9); cell shape: abnormal (butan-1-ol) (7); cell shape: abnormal (glucose) (1); cell shape: abnormal (boric acid) (2)

Genes whose perturbation gives this phenotype (181):
- ALG5: null, homozygous diploid, large-scale survey, round cell shape; moderate defect PMID:11452010
- ALG6: null, homozygous diploid, large-scale survey, round cell shape; moderate defect PMID:11452010
- ALG8: null, homozygous diploid, large-scale survey, round cell shape; moderate defect PMID:11452010
- APQ12: null, classical genetics, elongated cell shape, indicative of a role in apical growth PMID:15273328
- ARC35 (Arc35p): conditional, classical genetics, elevated temperature (37°C), cells are larger and more elongated than wt PMID:10749918
- ARP8: null, classical genetics, cells are more ellipsoid and less rounded than wild type PMID:17724061
- ATG1: null, classical genetics, SLAD supplemented with 1% ethanol, greater proportion of elongated cells; same results under nitrogen deprivation PMID:17890363
- ATG7: null, classical genetics, SLAD supplemented with 1% ethanol, greater proportion of elongated cells; same results under nitrogen deprivation PMID:17890363
- BDF1: null, classical genetics, mutant cells are larger and rounder than wt cells PMID:7816623
- BEM4: null, homozygous diploid, some cells are abnormally large and round; elongated or crooked buds observed PMID:8754840; null, homozygous diploid, large-scale survey, round cell shape; moderate defect PMID:11452010
- BIG1: null, classical genetics, cells are very large, often unbudded and multinucleate PMID:9545237
- BMH1: overexpression, classical genetics, galactose (2%), hyperpolarized growth; elongated cells with irregular morphologies that produce chains of filaments PMID:33335117
- BMH2: overexpression, classical genetics, galactose (2%), hyperpolarized growth; elongated cells with irregular morphologies that produce chains of filaments PMID:33335117
- BNI1: null, homozygous diploid, mutants are quantitatively rounder than the normally ellipsoidal wt diploids; length/width ratios ar PMID:10866679; null, homozygous diploid, large-scale survey, round cell shape; moderate defect PMID:11452010; activation, classical genetics, cells are large and round, due to defective polarized growth PMID:11740491
- BRR1: null, classical genetics, cells are elongated PMID:19546315
- BST1: null, homozygous diploid, large-scale survey, round cell shape; severe defect PMID:11452010
- BUD13: null, homozygous diploid, large-scale survey, elongated cell shape; severe defect PMID:11452010
- BUD14: null, homozygous diploid, large-scale survey, elongated cell shape; moderate defect PMID:11452010
- BUD16 (putative pyridoxal kinase BUD16): null, homozygous diploid, large-scale survey, round cell shape; moderate defect PMID:11452010
- BUD17: null, homozygous diploid, large-scale survey, round cell shape; moderate defect PMID:11452010
- BUD19: null, homozygous diploid, large-scale survey, round cell shape; moderate defect PMID:11452010
- BUD20: null, homozygous diploid, large-scale survey, round cell shape; moderate defect PMID:11452010
- BUD27: null, homozygous diploid, large-scale survey, football shaped; moderate defect PMID:11452010
- BUD28: null, homozygous diploid, large-scale survey, round cell shape; moderate defect PMID:11452010
- BUD30: null, homozygous diploid, large-scale survey, round cell shape; weak defect PMID:11452010
- BUD31: null, homozygous diploid, large-scale survey, round cell shape; weak defect PMID:11452010
- BUD6: null, homozygous diploid, cells are larger and rounder than controls, with more cell size heterogeneity PMID:9247651; null, homozygous diploid, mutants are quantitatively rounder than the normally ellipsoidal wt diploids; length/width ratios ar PMID:10866679; null, homozygous diploid, large-scale survey, round cell shape; moderate defect PMID:11452010
- BUD8: null, homozygous diploid, large-scale survey, round cell shape; weak defect PMID:11452010
- CAP1: null, classical genetics, mutant cells have a rounded shape relative to the oval shape of wt cells; a fraction of the populati PMID:1447293; null, homozygous diploid, large-scale survey, round cell shape; moderate defect PMID:11452010
- CAP2: null, classical genetics, mutant cells have a rounded shape relative to the oval shape of wt cells; a fraction of the populati PMID:1447293
- CAX4: null, homozygous diploid, large-scale survey, round cell shape; moderate defect PMID:11452010
- CBK1: null, classical genetics, cells are round rather than ellipsoidal PMID:10970846; null, homozygous diploid, cells are rounder than wild-type diploids which are oval shaped PMID:11259593; null, classical genetics, round-shaped morphology rather than ellipsoidal PMID:12972564; 5 more
- CCR4: null, homozygous diploid, large-scale survey, round cell shape; moderate defect PMID:11452010
- CCW12: null, homozygous diploid, large-scale survey, round cell shape; weak defect PMID:11452010; null, classical genetics, Cells larger in size at S/G2 and M phases with rounder cell shape PMID:34575807
- CDA1 (chitin deacetylase CDA1): null, classical genetics, less uniform shape than wt cells, with large scar-like regions and cells with regional invaginations PMID:34482605
- CDC28: reduction of function, classical genetics, large, elongated cells PMID:9891070; conditional, classical genetics, elevated temperature (35°C), pear-shaped morphology PMID:7002718; conditional, classical genetics, cells enlarged and elongated PMID:2190433; 1 more
- CDC36: conditional, classical genetics, elevated temperature (35°C), pear-shaped morphology PMID:7002718
- CDC37: conditional, classical genetics, elevated temperature (37°C), pear-shaped morphology PMID:7002718
- CDC39: conditional, classical genetics, elevated temperature (37°C), pear-shaped morphology PMID:7002718
- CHS1: null, classical genetics, less uniform shape than wt cells, with large scar-like regions and cells with regional invaginations PMID:34482605
- CHS3: null, classical genetics, less uniform shape than wt cells, with large scar-like regions and cells with regional invaginations PMID:34482605
- CLB2: null, classical genetics, elongated cell shape PMID:1849457
- CLC1: null, homozygous diploid, large-scale survey, round cell shape; moderate defect PMID:11452010
- CRH1: null, classical genetics, less uniform shape than wt cells, with large scar-like regions and cells with regional invaginations PMID:34482605
- CTK1: null, homozygous diploid, large-scale survey, round cell shape; moderate defect PMID:11452010
- CYC8: null, homozygous diploid, large-scale survey, round cell shape; moderate defect PMID:11452010
- DIE2: null, homozygous diploid, large-scale survey, round cell shape; weak defect PMID:11452010
- ECM33: null, classical genetics, Mother cells round PMID:34575807
- EDE1: null, classical genetics, some cells display enlarged, distorted cells and thicker mother-bud necks PMID:10954428; null, homozygous diploid, some cells display enlarged, distorted cells and thicker mother-bud necks PMID:10954428
- ELM1: null, homozygous diploid, irregular cell shape, including elongated cells PMID:8395007
- ELO3 (fatty acid elongase ELO3): null, homozygous diploid, large-scale survey, round cell shape; weak defect PMID:11452010
- EMW1: conditional, classical genetics, permissive temperature (25°C), mutant cells are rounder at both 25 deg C and 37 deg C PMID:21273246
- END3: null, homozygous diploid, large-scale survey, round cell shape; weak defect PMID:11452010
- ERG28: null, homozygous diploid, large-scale survey, round cell shape; moderate defect PMID:11452010
- ERG3: null, homozygous diploid, large-scale survey, round cell shape; weak defect PMID:11452010
- ERG4 (delta(24(24(1)))-sterol reductase): null, homozygous diploid, large-scale survey, round cell shape; moderate defect PMID:11452010
- FKS1 (1,3-beta-D-glucan synthase): null, homozygous diploid, large-scale survey, round cell shape; moderate defect PMID:11452010; conditional, classical genetics, elevated temperature (37°C), cells are elliptical PMID:20124029; conditional, classical genetics, elevated temperature (37°C), cells are small and rounded PMID:20124029; 1 more
- GAS1: null, homozygous diploid, large-scale survey, round cell shape; moderate defect PMID:11452010; null, classical genetics, very round cells PMID:20102600
- GPA1 (guanine nucleotide-binding protein subunit alpha): null, classical genetics, haploid specific effect PMID:3113738; repressible, classical genetics, 90 percent of cells arrest as unbudded cells, some shmoo formation PMID:3113739
- GPT2: null, classical genetics, cells are rounded and also larger than wild-type PMID:19525420
- GUP1: null, homozygous diploid, large-scale survey, round cell shape; weak defect PMID:11452010
- GWT1: conditional, classical genetics, elevated temperature (37°C), cells show swelling and sometimes cell lysis PMID:12714589
- HEM14: null, homozygous diploid, large-scale survey, round cell shape; moderate defect PMID:11452010
- HFI1: null, classical genetics, extremely elongated cells in BWG1-7a strain background; only a slight change in morphology in a PSY3 PMID:9154821
- HSL1: null, classical genetics, elongated cells PMID:9891070
- HSL7: null, classical genetics, highly elongated cells PMID:10411908; null, homozygous diploid, highly elongated cells PMID:10411908
- HSP82: conditional, classical genetics, permissive temperature (25°C), cells are elongated PMID:7791797
- HYM1 (Hym1p): null, homozygous diploid, cells are rounder than wild-type diploids which are oval shaped PMID:11259593; null, classical genetics, round-shaped morphology rather than ellipsoidal PMID:12972564
- ILM1: null, homozygous diploid, large-scale survey, round cell shape; moderate defect PMID:11452010
- IQG1: unspecified, classical genetics, cell bodies in chains are elongated and hyperpolarized PMID:26085509
- IST3: null, homozygous diploid, large-scale survey, elongated cell shape; moderate defect PMID:11452010
- ISW2: null, classical genetics, YPD, MAT alpha background; shmoo-like morphology PMID:17639399
- ITC1: null, classical genetics, YPD, MAT alpha background; shmoo-like morphology PMID:17639399
- KAR2: overexpression, classical genetics, galactose (2%), hyperpolarized growth; elongated cells with irregular morphologies that produce chains of filaments PMID:33335117
- KCS1: unspecified, homozygous diploid, low nitrogen, decreased cell elongation and diminished number of cell clusters relative to wt in liquid culture PMID:38224949
- KIC1: null, classical genetics, round-shaped morphology rather than ellipsoidal PMID:12972564
- KRE6: null, homozygous diploid, large-scale survey, round cell shape; weak defect PMID:11452010
- LAS21: null, homozygous diploid, large-scale survey, round cell shape; severe defect PMID:11452010
- LEM3: null, classical genetics, reduced temperature (18°C), elongated, hyperpolarized growth PMID:17981141
- LOC1: null, homozygous diploid, large-scale survey, round cell shape; moderate defect PMID:11452010
- LRE1: overexpression, classical genetics, cells are rounded PMID:11580836
- LSM1: null, homozygous diploid, large-scale survey, round cell shape; moderate defect PMID:11452010
- MAP1: null, homozygous diploid, large-scale survey, round cell shape; moderate defect PMID:11452010
- MDM20: null, homozygous diploid, large-scale survey, round cell shape; moderate defect PMID:11452010
- MDM32: reduction of function, classical genetics, decreased cell elongation; percentage with a length:width ratio of <1.5 was four-fold the correspond PMID:25144783
- MNN2: null, homozygous diploid, large-scale survey, round cell shape; moderate defect PMID:11452010
- MOB2: null, classical genetics, round-shaped morphology rather than ellipsoidal PMID:12972564
- MOH1: null, classical genetics, significantly more spherical than wt cells that have a characteristic ovoid shape; null mutant has i PMID:42404825
- MPT5: null, classical genetics, cells are elongated PMID:19546315
- MRS6: overexpression, classical genetics, galactose (2%), hyperpolarized growth; elongated cells with irregular morphologies that produce chains of filaments PMID:33335117
- MSB2: overexpression, classical genetics, hyperpolarized growth PMID:19439450
- MSS4: conditional, classical genetics, elevated temperature (38°C), arrest as enlarged cells with a round shape PMID:9624177; conditional, classical genetics, permissive temperature (23°C), round shape vs oval shape of wt PMID:9624177
- NAP1: null, classical genetics, clumps of connected cells with elongated shapes PMID:7622566
- NAT3: null, homozygous diploid, large-scale survey, round cell shape; moderate defect PMID:11452010
- NDD1: unspecified, classical genetics, elongated daughter cells; more than 90% PMID:17122856
- NEM1: null, homozygous diploid, large-scale survey, round cell shape; weak defect PMID:11452010
- NMT1: conditional, classical genetics, permissive temperature (23°C), cells are enlarged relative to wt and some form shmoo-like projections PMID:1936988
- NOT5: null, homozygous diploid, large-scale survey, round cell shape; weak defect PMID:11452010
- NSR1: null, homozygous diploid, large-scale survey, football shaped; weak defect PMID:11452010
- OPT2: null, classical genetics, cells are rounder than wild-type PMID:25359886
- OPY2: null, classical genetics, medium lacking glucose, cells are rounder under filamentous growth-inducing conditions, where wt cells become more rod shape PMID:22904036
- OST3 (dolichyl-diphosphooligosaccharide--protein glycotransferase OST3): null, homozygous diploid, large-scale survey, round cell shape; moderate defect PMID:11452010
- PEA2: null, homozygous diploid, mutants are quantitatively rounder than the normally ellipsoidal wt diploids; length/width ratios ar PMID:10866679; reduction of function, classical genetics, decreased cell elongation; over a population of 200 cells, percentage with a length:width ratio of < PMID:25144783
- PER1: null, homozygous diploid, large-scale survey, round cell shape; weak defect PMID:11452010
- PFY1: null, classical genetics, loss of normal ellipsoidal cell shape PMID:2404021
- PHO3: null, classical genetics PMID:18680912
- PHO85 (cyclin-dependent serine/threonine-protein kinase PHO85): null, homozygous diploid PMID:9032248
- PMI40: conditional, classical genetics, permissive temperature (30°C), cell shape and size are abnormal at both permissive and elevated temperatures; rescued by addition o PMID:2002003
- PMT2: null, homozygous diploid, large-scale survey, round cell shape; weak defect PMID:11452010
- POG1 (Pog1p): overexpression, classical genetics, cells are rod-shaped and 15% larger than wild-type PMID:25073408
- POP2: null, homozygous diploid, large-scale survey, round cell shape; moderate defect PMID:11452010
- PRO1: null, homozygous diploid, large-scale survey, football shaped; moderate defect PMID:11452010
- PRS3: null, homozygous diploid, large-scale survey, round cell shape; moderate defect PMID:11452010
- PRS5: null, classical genetics, elongated form PMID:11101685
- RAD61: null, classical genetics PMID:10649455
- RAI1: null, homozygous diploid, large-scale survey, round cell shape; weak defect PMID:11452010
- RHO5: null, classical genetics, YPD (2% glucose), null mutant has an misshaped cell morphology with improper budding PMID:32665277
- RIB4: null, homozygous diploid, large-scale survey, round cell shape; moderate defect PMID:11452010
- ROM2: null, homozygous diploid, large-scale survey, round cell shape; moderate defect PMID:11452010
- ROT1: null, classical genetics, YPD plus sorbitol (0.6 M), round, large, fragile cells PMID:15470097
- RPB4: null, homozygous diploid, large-scale survey, elongated cell shape; weak defect PMID:11452010; null, homozygous diploid, nitrogen starvation, elongated cells with unipolar budding pattern; similar to pseudohyphal growth PMID:12429747
- RPL22A: null, homozygous diploid, large-scale survey, round cell shape; moderate defect PMID:11452010
- RPL27A: null, homozygous diploid, large-scale survey, round cell shape; weak defect PMID:11452010
- RPL3: repressible, classical genetics, elongated cells PMID:17569673
- RPL39 (60S ribosomal protein eL39 RPL39): null, homozygous diploid, large-scale survey, round cell shape; weak defect PMID:11452010
- RPS0B: null, homozygous diploid, large-scale survey, round cell shape; weak defect PMID:11452010
- RPS17A: null, homozygous diploid, large-scale survey, round cell shape; weak defect PMID:11452010
- RPS27B: null, homozygous diploid, large-scale survey, round cell shape; weak defect PMID:11452010
- RPS28B: null, homozygous diploid, large-scale survey, round cell shape; weak defect PMID:11452010
- RPS7A (40S ribosomal protein eS7 RPS7A): null, homozygous diploid, large-scale survey, round cell shape; weak defect PMID:11452010
- RSR1: null, homozygous diploid, large-scale survey, round cell shape; weak defect PMID:11452010
- RVS161: null, homozygous diploid, large-scale survey, round cell shape; moderate defect PMID:11452010
- RVS167: null, homozygous diploid, large-scale survey, round cell shape; weak defect PMID:11452010
- SAC7: null, homozygous diploid, reduced temperature (12°C), abnormally round cells PMID:2183030
- SCD5: conditional, classical genetics, elevated temperature (34°C), heterogeneous shape; cells are generally larger and rounder PMID:12181333; conditional, homozygous diploid, elevated temperature (34°C), heterogeneous shape; cells are generally larger and rounder PMID:12181333
- SCH9: overexpression, classical genetics, elongated cell shape PMID:29494682
- SCS2: null, classical genetics, highly elongated cells PMID:17984322; null, classical genetics, elongated cells relative to wt PMID:39232457
- SCT1: null, classical genetics, cells are elongated and also larger than wild-type PMID:19525420
- SDS3: null, classical genetics PMID:36542663
- SEC3: null, classical genetics, cells are rounder than wild type; 80% vs 19% of cells have an axial ratio <1.1 PMID:12960429
- SEC39: repressible, large-scale survey, large, round cells PMID:15242642
- SET1: null, classical genetics PMID:9398665
- SFG1: null, classical genetics, YP-GAL (2% galactose), null mutant has a round-cell morphology relative to wt PMID:32665277; overexpression, classical genetics, YP-GAL (2% galactose), overexpression results in an elongated morphology relative to wt PMID:32665277
- SIN4: unspecified, classical genetics, exponential phase, elongated cells PMID:11139488
- SKO1 (Sko1p): overexpression, classical genetics, shmoo formation PMID:18617996
- SLA1: null, homozygous diploid, permissive temperature (20°C), mutant is more spherical than the ellipsoid shape of wt diploid cells PMID:8335689; null, homozygous diploid, large-scale survey, round cell shape; moderate defect PMID:11452010
- SLA2: null, homozygous diploid, permissive temperature (20°C), spherical vs ellipsoid shape in wildtype control PMID:8335689
- SLG1: null, homozygous diploid, large-scale survey, elongated cell shape; weak defect PMID:11452010
- SNC2: null, homozygous diploid, large-scale survey, round cell shape; moderate defect PMID:11452010
- SOG2: null, classical genetics, round-shaped morphology rather than ellipsoidal PMID:12972564
- SPA2: null, classical genetics, smaller and rounder than wildtype; some cells with deformed buds PMID:2647769; null, homozygous diploid, round cell shape PMID:9443897; null, homozygous diploid, mutants are quantitatively rounder than the normally ellipsoidal wt diploids; length/width ratios ar PMID:10866679; 1 more
- SPO24: null, homozygous diploid, elongated, pseudohyphae-like morphology; seen to lesser extent in heterozygous strain PMID:25127041
- SPO7: null, homozygous diploid, large-scale survey, round cell shape; moderate defect PMID:11452010
- STE20: null, homozygous diploid, mutants are quantitatively rounder than the normally ellipsoidal wt diploids; length/width ratios ar PMID:10866679
- SUP45: reduction of function, classical genetics, cells are rounded and swollen PMID:20444877; reduction of function, classical genetics, cells are elongated PMID:20444877
- SWA2 (auxilin-like protein SWA2): null, homozygous diploid, large-scale survey, round cell shape; weak defect PMID:11452010
- SWC4: null, classical genetics, increased cell size; ~43% of cells are dumbbell shaped, and ~23% contain abnormal groups of 3-4 conn PMID:37230009
- SWE1: null, homozygous diploid, mutants are quantitatively rounder than the normally ellipsoidal wt diploids; length/width ratios ar PMID:10866679; overexpression, classical genetics, elongated cells PMID:26634277
- SWF1: null, homozygous diploid, round cells with thickened bud necks PMID:18701706
- SWI6: null, classical genetics PMID:21147769
- TAO3: null, classical genetics, round-shaped morphology rather than ellipsoidal PMID:12972564
- TFA1: overexpression, classical genetics, galactose (2%), hyperpolarized growth; elongated cells with irregular morphologies that produce chains of filaments PMID:33335117
- THO2: null, homozygous diploid, large-scale survey, elongated cell shape; weak defect PMID:11452010
- THP1: null, homozygous diploid, large-scale survey, round cell shape; weak defect PMID:11452010
- TOP3: null, homozygous diploid, large-scale survey, elongated cell shape; weak defect PMID:11452010
- TOS2: overexpression, classical genetics, elongated cells PMID:14872283
- TUP1: null, homozygous diploid, large-scale survey, round cell shape; moderate defect PMID:11452010
- VAM3: null, homozygous diploid, large-scale survey, round cell shape; moderate defect PMID:11452010
- VMA3: null, homozygous diploid, large-scale survey, round cell shape; moderate defect PMID:11452010
- VMA5: null, homozygous diploid, large-scale survey, round cell shape; weak defect PMID:11452010
- VPS34: null, homozygous diploid, large-scale survey, round cell shape; moderate defect PMID:11452010
- VPS45: null, homozygous diploid, large-scale survey, elongated cell shape and branched; moderate defect PMID:11452010
- VPS54: null, homozygous diploid, large-scale survey, round cell shape; weak defect PMID:11452010
- WHI3: null, homozygous diploid, mutant in diploid cells results in rounder cells PMID:19440046
- XRN1: null, classical genetics, enlarged cels with elongated buds compared to wt cells in YPD PMID:38538525
- YGR151C: null, homozygous diploid, large-scale survey, round cell shape; moderate defect PMID:11452010
- YKE2: null, homozygous diploid, large-scale survey, round cell shape; weak defect PMID:11452010
- YPS7: null, homozygous diploid, large-scale survey, round cell shape; moderate defect PMID:11452010
- YPT31: null, homozygous diploid, large-scale survey, round cell shape; moderate defect PMID:11452010
- ZDS1: overexpression, classical genetics, cells are slightly rounder than wildtype PMID:8816439; overexpression, homozygous diploid, cells are slightly rounder than wildtype, although buds appear approximately normal PMID:8816439
- ZUO1: null, homozygous diploid, large-scale survey, round cell shape; weak defect PMID:11452010

Further genes annotated to more specific terms (12):
BEM1, BUD2, FIG1, HMI1, HOG1, MRP21, MSM1, PBS2, SHE4, SRV2, STE12, VRP1
